Organism: Homo sapiens
Source: ChEA3 tissue library, urinary
Content: genes co-expressed with the factor in samples of this tissue

Co-expressed genes (300):
LRMDA, IGHVII-30-43, RP11-366I13.3, DEPDC4, CFAP74, ZNF419, PNPT1, CATSPERD, LBHD1, RP11-9E13.4, RP11-804M7.1, EBPL, TBCCD1, CMC2, KRT8P29, GEMIN6, RP11-452G18.1, C2CD3, TRIM73, UBE2Q2P2, PRDX3P2, RP11-58A11.2, SETDB2, MILR1, MTCO3P13,
VTI1BP4, COG1, PEX26, HMGB1P39, VHLL, RP11-266I3.1, RP11-449H3.1, ZNF445, ZNF766, OPA3, ARFGAP2, POLR3K, ASB11, GPR12, SSU72, TMEM192, MED28, WDR45, ZNF554, SPMAP1, RND1, NOL9, LIX1L, RP13-130D24.1, HSCB,
FTLP10, FLJ42102, TRIM72, KIF18B, SLC5A5, ART3, PRKN, CTBP2P2, WFDC8, RP11-1348G14.1, MDM4, NTAN1, HEATR9, FAM153A, FGF22, RP11-145A3.4, EIF3EP2, AP3S2, EXOSC6, COG8, NRDE2, ITGB1BP2, EPN1, BPIFB5P, AL353898.1,
ING5, GMEB1, ZIM3, HSPA8P3, METTL2B, MPIG6B, SPATA21, SCAND2P, TRIM41, GP6, VN2R1P, RP11-34P1.1, RP11-700F16.2, STKLD1, GATD1, ORAI2, AP006285.1, AP006285.2, GPN2, AC010287.1, RPP14, RPL10AP1, KCNJ14, MYL10, LILRA6,
ZNRF3, GTF2IP11, AC009967.3, TRPV1, RP11-197P3.1, SPRED3, TRAPPC2, PSPN, RP11-687F6.4, GCNA, AMD1P4, CA5A, ST3GAL2, ZNF70, DDTP1, RP11-644F5.10, ARL5C, LINC02210, DMC1, SPRYD4, LRIG2, RPL7AP65, IL40, NUP210L, RP11-166O4.4,
ANKLE2, ZNF90P3, FCAR, METTL16, TMEM170A, GRK7, RP11-1016B18.1, ARIH2OS, NBR2, C17orf75, DPPA2P2, ZNF557, RPL30P11, EMC3-AS1, SCAMP4, STMND1, RP11-444E17.6, LY6G5B, MTPAP, PLA2G2C, RP5-859M6.1, PLCXD1, RP11-430G17.1, RP11-366M4.15, PRR27,
PBOV1, AC068044.1, ARHGAP42P5, TSLIG1, CHST12, MTND4P30, ZNF382, SLC35E3, CLVS1, PMCHL1, DNAJC5B, DDX43P1, AL360294.1, LRRC74BNL, ZDHHC24, RP11-395P16.1, AKR1D1, AC074019.2, AOC2, NT5DC3, RABGGTB, SNRPD1, HSH2D, CTD-2192J16.17, TLCD2,
PANO1, P2RX5-TAX1BP3, UTP11, TMC1, RNF41, TMPRSS7, RP11-570L14.1, ZBTB8A, VENTXP4, MDS2, AP1M1, LY6G5C, OR1AB1P, TBXA2R, XXBAC-BCX105G6.12, C2orf80, PSPH, HCAR1, DZANK1, DAZAP1, ZBTB25, ZNF713, ARIH2, ARMH2, GFI1B,
IBA57, RP11-333E13.4, PRAM1, NCBP3, PROSER3, RP13-198D9.4, TRMT10B, FBXO27, DUSP28, GP1BA, ZNF483, RP1-296G17.3, CYB561A3, FAM177A1, AC006014.8, AC092933.4, TAS2R3, IZUMO1, RP5-1136G2.1, ETF1P2, AC145141.1, COX6B2, COQ6, GABPB2, TSLIG3C,
RSPH10B2, FANCD2OS, PLA2G4C, NSRP1, IRGQ, LAT2, SH2D3A, FUT2BP, CEP19, C15orf40, SWSAP1, PSMG4, BTBD18, MORN3, YIPF4, PRDX2P3, CRCP, RP11-820K3.3, SPATA31C1, NPAP1P3, SFT2D3, TNFRSF9, RP11-1006G14.5, TCEANC, RSPH3,
SLC35G6, ZNF101, BEND2, FAM221A, ZSCAN22, PSMD9, RP11-109N23.5, MAP3K19, PTGES3L, RP11-63K6.1, ZNF136, SLFNL1, CTC-232P5.4, CBFA2T2, FLCN, MRPS17P1, RBM28, KLK10, DNM1P38, CABP4, GINS4, RP11-229P13.2, RP11-606M12.1, COX6B1P3, CALHM1,
CDHR4, RPS7P2, RP11-44D5.1, HMGB1P8, TRPC5, HEMK1, RPL7AP2, HIF1AN, ZNF383, CCL16, ESCO1, NPLOC4, RPS6P20, FUT8, C1orf167, TTLL10, CTA-331F8.1, GNG4, PSMD10P2, BTBD10P2, HINFP, SAMD11P1, ZNF620, RP1-303A1.1, FAM131A

Transcription factor: ZNF791 (zinc finger protein 791)
